Organism: Mus musculus
Source: Enrichr library Allen Brain Atlas
Set type: genes expressed above or below the brain average in a brain structure
Resource: http://www.brain-map.org/

Up-regulated or higher (301):
A1cf Abhd14b Abhd16a Abtb1 Acvr2a Adam33 Adgrf3 Adgrg2 Akirin1 Anapc13 Anapc7 Ankrd26 Ankrd49 Apom Arf4 Arr3 Artn Ascc2 Astl Atg10 Atg12 Avpr1a Barx2 Bbs7 Bcat2
Bcl2l2 Blcap Bop1 Btla C10ORF35 C21ORF59 C4ORF26 C7ORF34 Cables1 Cavin2 Cbr1 Cbx3 Ccdc148 Ccdc39 Ccdc54 Ccdc57 Ccdc70 Cd1d1 Cd209a Cd68 Cep152 Cep55 Cetn3 Chchd6 Chek1
Ckap2 Clic5 Clrn3 Clspn Cnga4 Cnih3 Cnot1 Cox6b2 Cplx4 Cyb5b Cyp8b1 Dmc1 Dmwd Dnajb12 Dnajc16 Dok2 Dsc3 E2f4 Ebna1bp2 Edar Edf1 Efna1 Egln2 Eif2ak3 Eif2b4
Elf2 Entr1 Epha3 Ern2 Ess2 Etnk2 Ets1 Etv4 Fam149b Fam162a Fance Fbxl6 Fem1a Ffar2 Fgl1 Filip1 Foxb1 Foxj3 Fsd2 Fstl3 Fuca2 Garin5a Gcc2 Gfm2 Gins3
Glce Gmip Gmpr2 Gnpat Gnpnat1 Gpr61 Gpr62 Gpr85 Hand1 Haus8 Ppox Heatr1 Hic1 Hip1 Hipk4 Hmbs Hoxd4 Hsd17b13 Hsd3b1 Hsd3b7 Hsh2d Hspa14 Dap Ikbkb Ilf2
Ilkap Ipo13 Irgc Itga2b Kcnc4 Elk1 Kcnv2 Kctd4 Kctd6 KIAA0020 KIAA1598 Kng1 Krt28 L2hgdh Larp1 Lars2 Lhfpl1 Lhx2 Lima1 Lime1 Lmo7 Lpar3 Lpcat3 Ly96 Maco1
Macrod2 Mapk14 Mapk3 Marchf4 Mdc1 Mdfic Mep1a Metap1d Mip Mkln1 Mmrn2 MORC2 Mpdu1 Mrpl37 Mrps31 Mybph Myh11 Nap1l4 Ncoa2 Nectin1 Neo1 Nfu1 Nkain2 Nlrp5 Ntsr1
Nvl Ocrl Osbpl6 Parp14 Patz1 Pcdhb14 Pcsk9 Pde6d Phkb Plaur Plcz1 Podnl1 Pold4 Ppfia2 Ppp1r9b Ppp4r3b Prelid2 Prkag2 Prkcz Prpf39 Prr3 Ptcra Ptdss2 Ptges3l Pth2r
Ptpn6 Ptprk Ptrh2 Ptx3 Pyy Rab27a Rab43 Rabep2 Ralb Rassf7 Rbm26 Rfx3 Rgs14 Rgs3 Riok3 Riox2 Rnf130 Rnps1 Rpl3l Rps7 Rrp15 Rxrb Samd4b Sbno1 Sec16a
Sh3bp1 Sh3bp4 Six1 Slc16a14 Slc17a4 Slc25a35 Slc26a2 Slc26a8 Slc2a4 Slc34a2 Slc35a4 Slitrk5 Smoc1 Smpd4 Snx24 Sox6 Sp7 Spata24 Spry1 Spryd4 Ssr3 Sstr1 Stat3 Stim1 Stn1
Stx11 Sun5 Tarm1 Tent5a Tfcp2 Tfpt Tgfb3 Thap2 Thra Tlr1 Tmed4 Tmem11 Tmem247 Tmem39a Tmlhe Tnpo3 Top3b Tpp1 Traf7 Trh Trhr Trim24 Trim56 Trpc4ap Txk
Ubiad1 Ucma Ucp1 Uncx Ush1c Usp10 Vps37a Vps37c Vps4a Wdr18 Wdr74 Wrap53 Wtip Xpo7 Yeats2 Yju2 Ypel1 Zbtb33 Zbtb40 Zdhhc21 Zfp560 Zfp593 Zhx1 ZNF226 ZNF395
Zxdc

Down-regulated or lower (300):
Eras, HIST2H3A, Plin4, Lrrc10b, Steap3, Fbxo33, Foxr1, C11ORF65, Slc44a1, Phactr4, TAS2R41, ZNF444, Fnta, Cryba2, Ddr1, Scrt2, Auh, Lif, Lrrtm2, MAGEA11, C20ORF141, Or6f1, Kpna7, Slc9a8, Fndc5,
C3ORF20, Dynlt5, Cldn22, C14ORF119, Tcp11x2, Il1r2, Tsc22d3, Vcl, Slc38a2, Ptar1, Tmem239, Tspan2, Foxd4, Zfp30, Cpeb2, Ranbp6, Il5, Usp42, Plekhh1, Lpar1, Tdrd1, Enpp4, Rab3il1, Plp2, Neurl2,
Slc11a2, Il15ra, Nog, CSHL1, CLCA4, Idh2, Dnmt1, Pigs, Marchf3, Mrps11, Paqr7, Ube2u, Tmx3, Plaat1, Mag, Fam184a, OR3A3, Dnajc5b, Dock11, Trnt1, Usp54, Ttyh2, Trex2, Nbas, ZNF567,
Hadhb, Prom1, Fbxo28, Lipc, Ahcy, Copa, Stag2, Marchf8, Zfhx4, Them5, Cd82, Dhrs13, Rab31, Pnpla5, Hydin, Lpar6, Bcl6b, Lynx1, Abcb10, Ptgfr, Immp2l, Awat2, Glra1, Nadsyn1, Slc5a8,
Rab11a, Spata3, Dennd4b, Myl12b, Gabrg3, Htr2b, Arhgef10l, Prpsap2, Fitm1, Gemin7, Nsmaf, Bend3, Mark4, Cwf19l2, Hspg2, Shc1, Csrp1, Igf2bp1, Bean1, Plod1, Slc5a9, Clec14a, Ddx59, Clic4, Cma1,
Rarres2, Pex13, Ctnna1, Fads6, Aspa, Fam170b, Acbd3, Itm2a, Morn2, Fastkd3, Cdc37l1, Klk6, Shroom4, Mid1, Carmil1, Fibp, Frs3, Nova1, Mcm8, Fbxo17, Ncoa4, Abhd4, Spopl, Hormad1, Cox7a1,
Zswim2, Iqsec3, Slc25a15, Gnb3, Krtdap, Ndufa1, Golgb1, Il36g, Chchd10, Fchsd1, Cep43, Plcb4, Rbms1, P2rx5, Pwwp3a, MMP23B, Kcnj10, Pld5, Utf1, Gipc2, Slc4a9, Zpbp, Metrn, Sorbs3, Pknox1,
Slc1a7, ZNF251, Ap2a1, TRIM6-TRIM34, Mcam, Dpep2, Rcan2, Pgm3, Pip4p2, Kif13a, Lingo4, Ccl11, Plekhb1, Prps1l1, Arrdc5, Rc3h1, Tmem52, Ahnak, Ambn, Nt5c3, Pcyt1a, Ptgds, Cacna2d2, Scrn2, Slc35e1,
Mobp, Aldh1a2, Tfap4, Zbtb49, Cryab, Mog, Csrp2, Cmpk2, Nr5a1, Ppie, S100a3, SERPINB1, Pbld1, Fbxw10, Ugt8a, Higd1a, Treml2, Pgap6, Cldn11, Rbm27, Cldn12, Cntn6, Nr1h2, Pex7, Lipa,
Alpi, Ergic2, C11ORF52, Tbx2, Bsnd, Itgad, Ttpa, Pcdhb2, A4galt, Abcc4, Ca2, Or1m1, Pcbd1, Gab1, Aig1, C1ORF50, Psat1, Cyp11a1, Scg2, Endog, Ckap2l, Scn7a, Gsn, Zic3, Msi1,
Uqcr10, Shd, Coxfa4l2, Pnma3, Pcdhb11, Arrdc2, Gjc3, Atad5, Slc28a3, Cfh, Crppa, Pheta2, C9ORF152, Ppp1r14a, Sv2a, Krtcap3, Aldh9a1, Mbp, Itgb1, Or8i2, Pex3, Ankrd24, Hcn3, Lpo, Idh1,
Kremen2, Septin7, Spice1, Cpsf1, Znrf4, Ankmy1, FAM127A, Dnmt3b, Vwf, Kcnmb2, Gatm, Anxa5, Slc34a1, Grm6, Ntn4, Csf1, Opalin, Slc12a2, Iah1, Arhgef40, Nipal4, Cenpo, Map2k6, Naa30, Nrip2

Gene set: Postpiriform transition area
